# cytosolic ribosome

Organism: Escherichia coli K-12
Source: Gene Ontology annotations
Aspect: cellular component
Evidence codes: IDA direct assay

A ribosome located in the cytosol.

Genes annotated directly (1):
- ykgO (50S ribosomal subunit protein L36B): located in, IDA PMID:30359641

Further genes annotated to more specific terms (56):
rpsN, rplM, rpmJ, rpsP, rplL, rpsD, rplC, rplE, rplJ, rplO, rplS, rpmC, rplD, rpsM, rpsO, rplV, rpsH, rpsG, rpsI, rpmI, rplA, rpsB, rpsF, rpmB, rplT,
rpmF, rplY, rplF, ykgM, rplX, rpsE, rplR, rpsA, rpsU, rpmA, rpsQ, rplN, rpmE, rpsK, rpsL, rplK, rpmH, rplW, rplB, rpmD, raiA, rpsT, rpsS, rplU, rplI,
rplQ, rpsJ, rpsR, rplP, rpmG, rpsC

Identifier: GO:0022626
Parent terms: is a ribosome; part of cytosol
Child terms with annotated genes: cytosolic large ribosomal subunit (34); cytosolic small ribosomal subunit (22)
